# Aspartylglucosaminuria

Organism: Homo sapiens
Source: Harmonizome dataset DisGeNET Gene-Phenotype Associations
Set type: phenotype
Association: gene-phenotype associations curated from genetic association studies
Measurement: genetic association by data aggregation from genome-wide association and other genetic association studies

OMIM mapping confirmed by DO. [SN]. (Human Disease Ontology, DOID_0050461)

Genes (9):
- AGA (aspartylglucosaminidase)
- AVP (arginine vasopressin)
- EGF (epidermal growth factor)
- FLNA (filamin A)
- FN1 (fibronectin 1)
- GYPA (glycophorin A (MNS blood group))
- GYPB (glycophorin B (MNS blood group))
- GYPE (glycophorin E (MNS blood group))
- SMARCA1 (SNF2 related chromatin remodeling ATPase 1)

Link: https://www.disgenet.org/browser/0/1/0/C0268225
